# dGTP binding (GO:0032567)

Organism: Mus musculus
Source: miEAA, GO Annotations indirect mature

microRNAs (6):
- mmu-miR-185-5p
- mmu-miR-1943-5p
- mmu-miR-3473a
- mmu-miR-541-5p
- mmu-miR-882
- mmu-miR-335-5p
